Organism: Danio rerio
Source: ZFIN single-gene phenotypes, by affected structure or process
Aspect: biological process

Genes whose perturbation gives this phenotype (1):
- kics2 (KICSTOR subunit 2): (decreased process quality) AB/EKW + MO1-kics2 ZDB-PUB-250119-2

Phenotype: TORC1 signaling
A series of intracellular molecular signals mediated by TORC1; TOR (target of rapamycin) in complex with at least Raptor (regulatory-associated protein of TOR), or orthologs of, and other signaling components.
Identifier: GO:0038202
Synonyms: TORC1 signal transduction
Parent terms: is a TOR signaling
